Organism: Homo sapiens
Source: Enrichr library DisGeNET
Set type: genes associated with a disease
Resource: https://www.disgenet.org

Genes (23):
ADCY10, APRT, ASAH1, CALCA, CFTR, COASY, GH1, GHRH, GNAS, GPC1, GPR35, GTPBP4, HCAR3, LEP, NF1P1, PHPT1, PTH, PTHLH, SOX3, STK25, STX16, TNF, VIP

Set: Pseudohypoparathyroidism, Type Ia
